microRNA set: GO0050852 t cell receptor signaling pathway
Species: Rattus norvegicus
Database: miEAA, miRWalk GO mature

microRNAs (1):
rno-miR-290
